Set: abnormality of magnesium homeostasis
Species: Homo sapiens
Database: Harmonizome dataset HPO Gene-Disease Associations
Description: An abnormality of magnesium ion homeostasis. (Human Phenotype Ontology, HP_0004921)
Link: http://compbio.charite.de/hpoweb/showterm?id=HP:0004921
Set type: phenotype
Association: gene-phenotype associations by mapping disease genes to disease phenotypes
Measurement: association by data aggregation

Genes (14):
- SLC12A3 (solute carrier family 12 member 3)
- AP2S1 (adaptor related protein complex 2 subunit sigma 1)
- TRPM6 (transient receptor potential cation channel subfamily M member 6)
- CLDN16 (claudin 16)
- SLC12A1 (solute carrier family 12 member 1)
- TBCE (tubulin folding cofactor E)
- KCNJ10 (potassium inwardly rectifying channel subfamily J member 10)
- CASR (calcium sensing receptor)
- SARS2 (seryl-tRNA synthetase 2, mitochondrial)
- GNA11 (G protein subunit alpha 11)
- KCNJ1 (potassium inwardly rectifying channel subfamily J member 1)
- CLDN19 (claudin 19)
- EGF (epidermal growth factor)
- FXYD2 (FXYD domain containing ion transport regulator 2)
